Set: PMC4082364-supp Ddu111 Ddu111Supp table11.xls-Table S1-Table S11 MSC wtWT1 - Top 100 Genes Up-Regulated
Species: Homo sapiens
Database: Enrichr library Rummagene signatures
Study: PMC4082364
Set type: gene sets mined from supplementary tables of open-access papers
Resource: https://rummagene.com/

Labelled up (97):
- A2M (alpha-2-macroglobulin)
- ABCA4 (ATP binding cassette subfamily A member 4)
- ADAP2 (ArfGAP with dual PH domains 2)
- ALDH5A1 (aldehyde dehydrogenase 5 family member A1)
- ANGPTL1 (angiopoietin like 1)
- APLN (apelin)
- APOE (apolipoprotein E)
- APOL1 (apolipoprotein L1)
- APOL2 (apolipoprotein L2)
- APOL3 (apolipoprotein L3)
- APOL4 (apolipoprotein L4)
- APOL6 (apolipoprotein L6)
- AREG (amphiregulin)
- ARHGAP20 (Rho GTPase activating protein 20)
- ARHGAP26 (Rho GTPase activating protein 26)
- ASPNAT (aspartate N-acetyltransferase)
- ATF3 (activating transcription factor 3)
- ATP1A2 (ATPase Na+/K+ transporting subunit alpha 2)
- C3 (complement C3)
- CD200 (CD200 molecule)
- CD52 (CD52 molecule)
- CDC42EP4 (CDC42 effector protein 4)
- CMKLR1 (chemerin chemokine-like receptor 1)
- COL15A1 (collagen type XV alpha 1 chain)
- CX3CL1 (C-X3-C motif chemokine ligand 1)
- CXCL14 (C-X-C motif chemokine ligand 14)
- DES (desmin)
- DMKN (dermokine)
- DUSP6 (dual specificity phosphatase 6)
- EEPD1 (endonuclease/exonuclease/phosphatase family domain containing 1)
- EFHD1 (EF-hand domain family member D1)
- EFNA1 (ephrin A1)
- ENOX1 (ecto-NOX disulfide-thiol exchanger 1)
- ENTREP1 (endosomal transmembrane epsin interactor 1)
- EPB41L4B (erythrocyte membrane protein band 4.1 like 4B)
- ERBB3 (erb-b2 receptor tyrosine kinase 3)
- EREG (epiregulin)
- ERICH5 (glutamate rich 5)
- EXTL1 (exostosin like glycosyltransferase 1)
- FAM43B (family with sequence similarity 43 member B)
- FBXO2 (F-box protein 2)
- FGFR3 (fibroblast growth factor receptor 3)
- GBP1 (guanylate binding protein 1)
- GBP2 (guanylate binding protein 2)
- GBP3 (guanylate binding protein 3)
- GLI1 (GLI family zinc finger 1)
- GNG2 (G protein subunit gamma 2)
- HCAR1 (hydroxycarboxylic acid receptor 1)
- HHIPL2 (HHIP like 2)
- HKDC1 (hexokinase domain containing 1)
- ICAM1 (intercellular adhesion molecule 1)
- IGFBP1 (insulin like growth factor binding protein 1)
- IL27RA (interleukin 27 receptor subunit alpha)
- INHBB (inhibin subunit beta B)
- ITGA7 (integrin subunit alpha 7)
- KLF5 (KLF transcription factor 5)
- KLHDC7B (kelch domain containing 7B)
- LST1 (leukocyte specific transcript 1)
- MGAM (maltase-glucoamylase)
- MNS1 (meiosis specific nuclear structural 1)
- NES (nestin)
- NFIB (nuclear factor I B)
- NGEF (neuronal guanine nucleotide exchange factor)
- NPPB (natriuretic peptide B)
- NPR1 (natriuretic peptide receptor 1)
- NRP2 (neuropilin 2)
- NTRK2 (neurotrophic receptor tyrosine kinase 2)
- OASL (2'-5'-oligoadenylate synthetase like)
- P2RX7 (purinergic receptor P2X 7)
- PBX1 (PBX homeobox 1)
- PLCD1 (phospholipase C delta 1)
- PLEKHA6 (pleckstrin homology domain containing A6)
- PLEKHG3 (pleckstrin homology and RhoGEF domain containing G3)
- PLEKHH2 (pleckstrin homology, MyTH4 and FERM domain containing H2)
- PLXNA2 (plexin A2)
- PNMA2 (PNMA family member 2)
- PODXL (podocalyxin like)
- PTGIS (prostaglandin I2 synthase)
- RGS16 (regulator of G protein signaling 16)
- RGS2 (regulator of G protein signaling 2)
- RIPOR2 (RHO family interacting cell polarization regulator 2)
- SLC20A1 (solute carrier family 20 member 1)
- SLC30A3 (solute carrier family 30 member 3)
- SLC6A13 (solute carrier family 6 member 13)
- STAR (steroidogenic acute regulatory protein)
- TAMALIN (trafficking regulator and scaffold protein tamalin)
- TIMP3 (TIMP metallopeptidase inhibitor 3)
- TLR1 (toll like receptor 1)
- TLR3 (toll like receptor 3)
- TLR6 (toll like receptor 6)
- TM6SF1 (transmembrane 6 superfamily member 1)
- TNFRSF8 (TNF receptor superfamily member 8)
- TNXA (tenascin XA (pseudogene))
- TNXB (tenascin XB)
- TSPAN2 (tetraspanin 2)
- TXNRD1 (thioredoxin reductase 1)
- VCAM1 (vascular cell adhesion molecule 1)
